# primary autosomal recessive microcephaly 17

Organism: Xenopus laevis
Source: Alliance of Genome Resources disease annotations
Evidence codes: IEA electronic annotation

A primary autosomal recessive microcephaly that has material basis in homozygous or compound heterozygous mutation in the CIT gene on chromosome 12q24.

Associated genes (2):
- cit.L (citron rho-interacting serine/threonine kinase L homeolog): implicated via orthology, IEA based on CIT (Hsa)
- cit.S (citron rho-interacting serine/threonine kinase S homeolog): implicated via orthology, IEA based on CIT (Hsa)

Identifier: DOID:0070288
Synonyms: CIT-RELATED CONDITION; MCPH17
Parent terms: is a autosomal recessive primary microcephaly
